Set: absent ovary
Species: Mus musculus (genes given as human orthologs)
Database: Harmonizome dataset MPO Gene-Phenotype Associations
Description: Aplasia, that is failure to develop, of the ovary. (Human Phenotype Ontology, HP_0010463)
Link: http://www.informatics.jax.org/searches/Phat.cgi?id=MP:0003578
Set type: phenotype
Association: gene-phenotype associations from phenotyping studies of knockout mice
Measurement: association by various assays depending on phenotype

Genes (9):
EMX2, LHX1, OSR1, TET1, CPEB1, WT1, NR5A1, TP63, LHX9
